Organism: Danio rerio
Source: singleCellBase
Tissue: Retina

Markers, PMID 33004674 (9):
rpe65a rpe65c lratb.1 lrata best1 pmela tyr pmelb rpe65b

Cell type: Epithelial cell, Retina
Subtypes: Retina pigment epithelium
Papers: Gene regulatory networks controlling vertebrate retinal regeneration
